GO term: tRNA pseudouridine(38/39) synthase activity
Species: Xenopus tropicalis
Database: Gene Ontology annotations
Description: Catalysis of the reaction: uridine(38/39) in tRNA = pseudouridine(38/39) in tRNA. Modifies uridine(38) and/or uridine(39) in tRNA.
Identifier: GO:0160154
Parent terms: is a tRNA pseudouridine synthase activity
Aspect: molecular function
Evidence codes: IEA electronic annotation

Genes annotated directly (1):
- pus3 (pseudouridine synthase 3): enables, IEA
